ZNF596 (zinc finger protein 596)
Homo sapiens, ChEA3 tissue library, other lower GI

Content: genes co-expressed with the factor in samples of this tissue

Co-expressed genes (299):
RP5-1173I20.1, VDAC1P8, IFT70B, OR2C3, KLRA1P, RP11-204M4.2, TEX21P, ZNF550, RP11-496H1.1, ALG1L2, LRRC37A6P, ZNF718, ROCK1P1, SEPTIN14P19, ZNF761, MRPS31P4, AC009120.3, ZNF883, GLUD1P3, RP11-335G20.7, AC007875.2, ZNF23, RP11-266K4.1, BEND3P1, PLGLB1,
ADAM20P1, ZNF137P, ANKRD18DP, RCAN3, DONSON, CTC-459F4.6, XX-CR54.1, ZNF404, ANKRD18EP, SEC22B, DCUN1D2, MRPS31P5, CTD-2083E4.5, ZFP90, CTD-2104P17.1, GNRHR, RAB40A, CCDC192, ADCY10P1, NDUFV2P1, LDHAL6FP, BMS1P22, MOSMO, OBI1, NSUN6,
RP11-159D12.5, CR848007.2, AC098826.5, TMEM209, DDIT4L, RP11-643G16.4, GXYLT1P4, RP11-504P24.3, SUGT1P3, FAR2P4, TMEM128, OFCC1, ROCK1, LINC03124, SCAMP1, SLC30A5, RP11-481A20.10, ZNF518A, C3orf38, WDR89, RP11-553K23.2, AC016582.2, ALG10, METTL15, FAM90A2P,
CASP8AP2, ULK4P2, RP11-160C18.2, IFT70A, RAB28P5, CSNK1A1P1, DUSP19, APIP, WEE2, SMURF2, RP11-815J4.6, MRPS31, FAM91A3P, RP5-901A4.4, ANKRD20A17P, KRTAP5-11, TMSB4XP6, CTD-2666L21.1, L3HYPDH, AC004381.8, RP11-611O2.3, AKTIP, RP11-308D16.2, SLC38A6, CEP164P1,
SUGT1P1, SHQ1, CTD-2649C14.1, PLGLB2, AC007326.1, LL22NC03-80A10.6, ZNF845, RP4-777O23.3, FAM231D, OR2A20P, FGF14, ZNF605, POLR1HASP, DUXAP9, SNAPC1, OSGEPL1, TPTE2P2, ZNF702P, FAM91A1, TPTE2, EAF1, RP11-348H3.4, RPS3AP46, INTS12, LMLN,
BX004987.1, OIP5, ERLEC1P1, CD96, TSLP, ZNF345, ZNF267, THUMPD3, GPR65, FBXL13, HDX, PRPF18, CPHL1P, RP11-1305N21.3, NBEAP3, RP11-27I1.4, ANKRD62P1, NSUN3, RP11-206L10.8, BMS1P1, MYLK4, MED6, CC2D2B, RP11-848P1.9, AGAP5,
AC079781.7, AC092835.2, SLC6A17, C5orf34, ZNF256, BP-21264C1.1, GUSBP1, LRRC37BP1, NUP37, BP-2189O9.2, RXYLT1, ZNF816, FAM161B, ITPRIPL2, ZNF322, RP11-497H16.7, STAT4, CTD-2313N18.7, GNPNAT1, ZNF57, PIP4P2, RP11-295P9.13, CTD-2285G11.1, ZNF512, KLRC4-KLRK1,
ARHGAP11B, MAL2, MYO1H, RP11-848G14.2, ANKRD18CP, TPTEP1, SNX18P3, TTC5, PAIP2, RP11-702H23.2, RP11-43F13.1, LASP1NB, ORC3, KIZ, OVOS2P, RFPL3S, CTB-161M19.2, KRT17P4, HSPA14, RP1-274L7.4, ABC14-864958H18.2, CTD-2116N17.1, GAN, MYOT, RP11-726G1.1,
GS1-124K5.8, TMC3, HNRNPA1P16, MMAA, FAM184B, PLGLA, PPP1R2, LINC00674, RP11-1396O13.1, RP11-495P10.10, FSD2, RRN3P2, SRD5A2, UBXN8, TPTE2P6, GPR61, ERCC8, NT5C1B, RPSAP41, YTHDF3, C3orf80, KIF28P, DGKK, RPL30P2, RP1-152L7.5,
NUPR2, SMURF2P1, ARK2N, CCDC150P1, OFD1P6Y, PARGP1, ZC3H12B, MTERF1, OR7E12P, DPY19L2P2, AC144568.4, COCH, VXN, SLC71A3P, LINC00680, TMEM62, RP1-283E3.4, RPL23AP81, DEFB109A, TAS2R12P, SUGT1, RP11-369J21.13, PARG, SMAD1, ANKRD20A4P,
PRIM2, CENPN, BMS1P4, TNFRSF13B, ATE1OSP, ZNF705EP, AC068279.3, UBE2L4, SMIM35, C1QTNF9, AC010547.9, RPL23AP17, GCSHP5, AP4B1, SEPTIN7P6, CASP1P2, METTL21EP, HLA-L, RP11-50E11.2, RP11-345P4.6, ZP3RP, LRRC8B, OOSP1, ZFP92, TEX12,
DEFB109D, MCMDC2, RRN3P1, TRGV7, RP11-262H14.11, U82670.9, RP11-456N14.6, RP11-708J19.3, AC011043.1, TMF1, IMPA1, RP11-128B16.5, RNY4P13, KLRK1, FER1L5, RIOX1, RP11-15B24.5, RP11-303G3.6, CD99P1, GLUD1P2, RHOF, HAPSTR1, TP53TG3D, CSNK1G1
